cellular response to increased oxygen levels
Macaca mulatta, Gene Ontology annotations

Any process that results in a change in state or activity of a cell (in terms of movement, secretion, enzyme production, gene expression, etc.) as a result of a stimulus reflecting an increase in the level of oxygen.

Identifier: GO:0036295
Synonyms: cellular response to raised oxygen levels
Parent terms: is a response to increased oxygen levels; is a cellular response to oxygen levels
Child terms with annotated genes: cellular response to hyperoxia (2)
Aspect: biological process
Evidence codes: IEA electronic annotation

Genes annotated directly: involved in, IEA (6):
- ATP6AP1 (ATPase H+ transporting accessory protein 1)
- ATP6V0A2 (ATPase H+ transporting V0 subunit a2)
- ATP6V0D1 (ATPase H+ transporting V0 subunit d1)
- ATP6V1G1 (ATPase H+ transporting V1 subunit G1)
- VMA12 (vacuolar ATPase assembly factor VMA12)
- VMA22 (vacuolar ATPase assembly factor VMA22)

Further genes annotated to more specific terms (2):
ATG7, FOXO1
